# diethyl phthalate

Organism: Homo sapiens
Source: Harmonizome dataset CTD Gene-Chemical Interactions
Set type: chemical
Association: gene-chemical associations by manual literature curation
Measurement: association by literature curation

Genes (20):
- AR (androgen receptor)
- NR1I3 (nuclear receptor subfamily 1 group I member 3)
- GOT1 (glutamic-oxaloacetic transaminase 1)
- AHR (aryl hydrocarbon receptor)
- PPARG (peroxisome proliferator activated receptor gamma)
- GPT (glutamic--pyruvic transaminase)
- ESR1 (estrogen receptor 1)
- SHBG (sex hormone binding globulin)
- PGR (progesterone receptor)
- GSR (glutathione-disulfide reductase)
- CYP19A1 (cytochrome P450 family 19 subfamily A member 1)
- RXRG (retinoid X receptor gamma)
- RXRB (retinoid X receptor beta)
- RXRA (retinoid X receptor alpha)
- NR1I2 (nuclear receptor subfamily 1 group I member 2)
- AFP (alpha fetoprotein)
- CYP1B1 (cytochrome P450 family 1 subfamily B member 1)
- CASP3 (caspase 3)
- ESR2 (estrogen receptor 2)
- PPARA (peroxisome proliferator activated receptor alpha)

Link: http://ctdbase.org/detail.go?type=chem&acc=C007379
